# SAP30 (Sin3A associated protein 30)

Organism: Homo sapiens
Source: TransmiR v3, ChIP-seq

Level 1: binding at a predicted promoter (202):
hsa-let-7a-1, hsa-let-7d, hsa-let-7f-1, hsa-mir-101-1, hsa-mir-10392, hsa-mir-10394, hsa-mir-10395, hsa-mir-10397, hsa-mir-10398, hsa-mir-10399, hsa-mir-10400, hsa-mir-10523, hsa-mir-11401, hsa-mir-1179, hsa-mir-1183, hsa-mir-1199, hsa-mir-1205, hsa-mir-1206, hsa-mir-1207, hsa-mir-12114, hsa-mir-12115, hsa-mir-12119, hsa-mir-12122, hsa-mir-12127, hsa-mir-12130,
hsa-mir-12132, hsa-mir-12133, hsa-mir-12136, hsa-mir-1233-2, hsa-mir-1234, hsa-mir-1248, hsa-mir-1255b-2, hsa-mir-1260b, hsa-mir-1271, hsa-mir-1288, hsa-mir-1289-1, hsa-mir-129-2, hsa-mir-1290, hsa-mir-1302-10, hsa-mir-1302-2, hsa-mir-1302-3, hsa-mir-1305, hsa-mir-132, hsa-mir-139, hsa-mir-146b, hsa-mir-1470, hsa-mir-1538, hsa-mir-15a, hsa-mir-16-1, hsa-mir-1843,
hsa-mir-191, hsa-mir-193b, hsa-mir-197, hsa-mir-1976, hsa-mir-204, hsa-mir-21, hsa-mir-212, hsa-mir-2276, hsa-mir-23b, hsa-mir-24-1, hsa-mir-27b, hsa-mir-28, hsa-mir-2861, hsa-mir-301a, hsa-mir-30c-1, hsa-mir-30e, hsa-mir-3126, hsa-mir-3128, hsa-mir-3134, hsa-mir-3135a, hsa-mir-3161, hsa-mir-3170, hsa-mir-3180-1, hsa-mir-3180-2, hsa-mir-3180-3,
hsa-mir-3188, hsa-mir-3198-1, hsa-mir-3199-2, hsa-mir-339, hsa-mir-33b, hsa-mir-3605, hsa-mir-3609, hsa-mir-3610, hsa-mir-3613, hsa-mir-3649, hsa-mir-3650, hsa-mir-365a, hsa-mir-3671, hsa-mir-3678, hsa-mir-3680-2, hsa-mir-3714, hsa-mir-378a, hsa-mir-378d-2, hsa-mir-3908, hsa-mir-3912, hsa-mir-3913-1, hsa-mir-3913-2, hsa-mir-3921, hsa-mir-3928, hsa-mir-3934,
hsa-mir-3960, hsa-mir-425, hsa-mir-4256, hsa-mir-4304, hsa-mir-4306, hsa-mir-4322, hsa-mir-4323, hsa-mir-4442, hsa-mir-4444-1, hsa-mir-4464, hsa-mir-4479, hsa-mir-4486, hsa-mir-449a, hsa-mir-449b, hsa-mir-449c, hsa-mir-4520-2, hsa-mir-4522, hsa-mir-454, hsa-mir-4637, hsa-mir-4642, hsa-mir-4660, hsa-mir-4673, hsa-mir-4674, hsa-mir-4678, hsa-mir-4695,
hsa-mir-4712, hsa-mir-4716, hsa-mir-4722, hsa-mir-4737, hsa-mir-4746, hsa-mir-4747, hsa-mir-4750, hsa-mir-4754, hsa-mir-4757, hsa-mir-4762, hsa-mir-4793, hsa-mir-4795, hsa-mir-4797, hsa-mir-5194, hsa-mir-548ak, hsa-mir-548aw, hsa-mir-548c, hsa-mir-548f-3, hsa-mir-5584, hsa-mir-563, hsa-mir-564, hsa-mir-5692c-2, hsa-mir-5696, hsa-mir-5787, hsa-mir-582,
hsa-mir-586, hsa-mir-607, hsa-mir-6073, hsa-mir-6081, hsa-mir-6090, hsa-mir-6125, hsa-mir-6131, hsa-mir-616, hsa-mir-625, hsa-mir-639, hsa-mir-640, hsa-mir-6501, hsa-mir-6511a-1, hsa-mir-6511a-2, hsa-mir-670, hsa-mir-6716, hsa-mir-6717, hsa-mir-6737, hsa-mir-6755, hsa-mir-6770-1, hsa-mir-6770-2, hsa-mir-6773, hsa-mir-6777, hsa-mir-6780b, hsa-mir-6796,
hsa-mir-6806, hsa-mir-6810, hsa-mir-6825, hsa-mir-6842, hsa-mir-6852, hsa-mir-6857, hsa-mir-6859-2, hsa-mir-6874, hsa-mir-6883, hsa-mir-6886, hsa-mir-7-1, hsa-mir-7-2, hsa-mir-7-3, hsa-mir-7112, hsa-mir-766, hsa-mir-7703, hsa-mir-7705, hsa-mir-7706, hsa-mir-7850, hsa-mir-7974, hsa-mir-7976, hsa-mir-8055, hsa-mir-8075, hsa-mir-8076, hsa-mir-9851,
hsa-mir-9899, hsa-mir-9903

Level 2: binding at a promoter supported by high-throughput data (449):
hsa-let-7g, hsa-mir-101-2, hsa-mir-103a-1, hsa-mir-106b, hsa-mir-107, hsa-mir-1178, hsa-mir-1180, hsa-mir-1181, hsa-mir-1182, hsa-mir-1204, hsa-mir-1226, hsa-mir-1227, hsa-mir-1236, hsa-mir-1237, hsa-mir-1238, hsa-mir-1254-1, hsa-mir-1268b, hsa-mir-1270, hsa-mir-1273f, hsa-mir-1273g, hsa-mir-1276, hsa-mir-1278, hsa-mir-1285-1, hsa-mir-1291, hsa-mir-1292,
hsa-mir-1294, hsa-mir-1296, hsa-mir-1302-11, hsa-mir-1303, hsa-mir-1304, hsa-mir-1307, hsa-mir-130a, hsa-mir-130b, hsa-mir-1322, hsa-mir-1343, hsa-mir-140, hsa-mir-148b, hsa-mir-151a, hsa-mir-1537, hsa-mir-15b, hsa-mir-16-2, hsa-mir-1825, hsa-mir-185, hsa-mir-188, hsa-mir-1908, hsa-mir-1914, hsa-mir-1915, hsa-mir-2110, hsa-mir-22, hsa-mir-2277,
hsa-mir-2278, hsa-mir-25, hsa-mir-2909, hsa-mir-29b-2, hsa-mir-29c, hsa-mir-301b, hsa-mir-3064, hsa-mir-30a, hsa-mir-30b, hsa-mir-30c-2, hsa-mir-30d, hsa-mir-3115, hsa-mir-3116-1, hsa-mir-3120, hsa-mir-3121, hsa-mir-3122, hsa-mir-3133, hsa-mir-3136, hsa-mir-3137, hsa-mir-3138, hsa-mir-3140, hsa-mir-3146, hsa-mir-3150a, hsa-mir-3153, hsa-mir-3155a,
hsa-mir-3157, hsa-mir-3158-1, hsa-mir-3160-1, hsa-mir-3162, hsa-mir-3163, hsa-mir-3164, hsa-mir-3165, hsa-mir-3173, hsa-mir-3177, hsa-mir-3179-1, hsa-mir-3179-4, hsa-mir-3181, hsa-mir-3191, hsa-mir-3192, hsa-mir-3193, hsa-mir-32, hsa-mir-320a, hsa-mir-320b-2, hsa-mir-324, hsa-mir-33a, hsa-mir-340, hsa-mir-345, hsa-mir-3611, hsa-mir-3614, hsa-mir-3615,
hsa-mir-362, hsa-mir-3651, hsa-mir-3652, hsa-mir-3653, hsa-mir-3654, hsa-mir-3655, hsa-mir-3656, hsa-mir-3657, hsa-mir-3658, hsa-mir-3659, hsa-mir-3677, hsa-mir-3680-1, hsa-mir-3684, hsa-mir-3691, hsa-mir-3692, hsa-mir-378j, hsa-mir-3909, hsa-mir-3916, hsa-mir-3917, hsa-mir-3936, hsa-mir-3939, hsa-mir-3941, hsa-mir-3944, hsa-mir-3973, hsa-mir-424,
hsa-mir-4257, hsa-mir-4258, hsa-mir-4263, hsa-mir-4292, hsa-mir-4295, hsa-mir-4296, hsa-mir-4308, hsa-mir-4315-1, hsa-mir-4315-2, hsa-mir-4326, hsa-mir-4422, hsa-mir-4423, hsa-mir-4434, hsa-mir-4436b-1, hsa-mir-4438, hsa-mir-4448, hsa-mir-4449, hsa-mir-4451, hsa-mir-4452, hsa-mir-4453, hsa-mir-4458, hsa-mir-4459, hsa-mir-4467, hsa-mir-4470, hsa-mir-4482,
hsa-mir-4485, hsa-mir-4498, hsa-mir-4499, hsa-mir-4504, hsa-mir-450a-1, hsa-mir-450a-2, hsa-mir-450b, hsa-mir-4511, hsa-mir-4512, hsa-mir-4515, hsa-mir-4517, hsa-mir-4519, hsa-mir-4523, hsa-mir-4525, hsa-mir-4534, hsa-mir-4633, hsa-mir-4639, hsa-mir-4641, hsa-mir-4644, hsa-mir-4646, hsa-mir-4647, hsa-mir-4648, hsa-mir-4651, hsa-mir-4654, hsa-mir-4655,
hsa-mir-4657, hsa-mir-4658, hsa-mir-4659a, hsa-mir-4663, hsa-mir-4665, hsa-mir-4667, hsa-mir-4668, hsa-mir-4672, hsa-mir-4676, hsa-mir-4680, hsa-mir-4681, hsa-mir-4685, hsa-mir-4687, hsa-mir-4688, hsa-mir-4690, hsa-mir-4700, hsa-mir-4706, hsa-mir-4707, hsa-mir-4709, hsa-mir-4720, hsa-mir-4721, hsa-mir-4723, hsa-mir-4727, hsa-mir-4728, hsa-mir-4729,
hsa-mir-4730, hsa-mir-4741, hsa-mir-4742, hsa-mir-4748, hsa-mir-4749, hsa-mir-4751, hsa-mir-4755, hsa-mir-4765, hsa-mir-4766, hsa-mir-4771-2, hsa-mir-4774, hsa-mir-4775, hsa-mir-4777, hsa-mir-4779, hsa-mir-4781, hsa-mir-4782, hsa-mir-4786, hsa-mir-4800, hsa-mir-4804, hsa-mir-499a, hsa-mir-5001, hsa-mir-5003, hsa-mir-5006, hsa-mir-5009, hsa-mir-500a,
hsa-mir-500b, hsa-mir-501, hsa-mir-502, hsa-mir-503, hsa-mir-5047, hsa-mir-5088, hsa-mir-5089, hsa-mir-5090, hsa-mir-5091, hsa-mir-5094, hsa-mir-5095, hsa-mir-5096, hsa-mir-5187, hsa-mir-5192, hsa-mir-532, hsa-mir-542, hsa-mir-544b, hsa-mir-548a-3, hsa-mir-548aa-2, hsa-mir-548ac, hsa-mir-548ar, hsa-mir-548d-1, hsa-mir-548e, hsa-mir-548j, hsa-mir-548k,
hsa-mir-548l, hsa-mir-548n, hsa-mir-548o-2, hsa-mir-548s, hsa-mir-548u, hsa-mir-550a-2, hsa-mir-550a-3, hsa-mir-551b, hsa-mir-553, hsa-mir-554, hsa-mir-555, hsa-mir-556, hsa-mir-558, hsa-mir-5581, hsa-mir-5582, hsa-mir-5583-2, hsa-mir-5585, hsa-mir-5588, hsa-mir-562, hsa-mir-567, hsa-mir-5682, hsa-mir-5687, hsa-mir-5690, hsa-mir-5697, hsa-mir-5706,
hsa-mir-571, hsa-mir-574, hsa-mir-576, hsa-mir-579, hsa-mir-580, hsa-mir-581, hsa-mir-583, hsa-mir-588, hsa-mir-589, hsa-mir-590, hsa-mir-591, hsa-mir-593, hsa-mir-597, hsa-mir-601, hsa-mir-6070, hsa-mir-6079, hsa-mir-6084, hsa-mir-609, hsa-mir-611, hsa-mir-6124, hsa-mir-619, hsa-mir-621, hsa-mir-623, hsa-mir-628, hsa-mir-630,
hsa-mir-632, hsa-mir-634, hsa-mir-635, hsa-mir-636, hsa-mir-638, hsa-mir-641, hsa-mir-643, hsa-mir-644a, hsa-mir-647, hsa-mir-648, hsa-mir-6502, hsa-mir-6504, hsa-mir-6508, hsa-mir-6512, hsa-mir-6513, hsa-mir-6514, hsa-mir-6515, hsa-mir-6516, hsa-mir-658, hsa-mir-659, hsa-mir-660, hsa-mir-661, hsa-mir-664a, hsa-mir-664b, hsa-mir-671,
hsa-mir-6719, hsa-mir-6726, hsa-mir-6729, hsa-mir-6733, hsa-mir-6734, hsa-mir-6735, hsa-mir-6736, hsa-mir-6739, hsa-mir-6740, hsa-mir-6741, hsa-mir-6742, hsa-mir-6743, hsa-mir-6745, hsa-mir-6746, hsa-mir-6748, hsa-mir-6749, hsa-mir-6750, hsa-mir-6751, hsa-mir-6753, hsa-mir-6754, hsa-mir-6758, hsa-mir-6759, hsa-mir-6761, hsa-mir-6762, hsa-mir-6766,
hsa-mir-6767, hsa-mir-6768, hsa-mir-6769a, hsa-mir-6770-3, hsa-mir-6775, hsa-mir-6776, hsa-mir-6778, hsa-mir-6780a, hsa-mir-6781, hsa-mir-6783, hsa-mir-6786, hsa-mir-6789, hsa-mir-6790, hsa-mir-6793, hsa-mir-6797, hsa-mir-6799, hsa-mir-6800, hsa-mir-6807, hsa-mir-6811, hsa-mir-6812, hsa-mir-6816, hsa-mir-6818, hsa-mir-6820, hsa-mir-6822, hsa-mir-6824,
hsa-mir-6826, hsa-mir-6830, hsa-mir-6831, hsa-mir-6834, hsa-mir-6836, hsa-mir-6837, hsa-mir-6839, hsa-mir-6840, hsa-mir-6844, hsa-mir-6845, hsa-mir-6846, hsa-mir-6847, hsa-mir-6848, hsa-mir-6849, hsa-mir-6850, hsa-mir-6851, hsa-mir-6853, hsa-mir-6855, hsa-mir-6856, hsa-mir-6859-1, hsa-mir-6859-3, hsa-mir-6861, hsa-mir-6862-1, hsa-mir-6862-2, hsa-mir-6864,
hsa-mir-6865, hsa-mir-6866, hsa-mir-6868, hsa-mir-6869, hsa-mir-6871, hsa-mir-6873, hsa-mir-6877, hsa-mir-6878, hsa-mir-6879, hsa-mir-6881, hsa-mir-6885, hsa-mir-6889, hsa-mir-6890, hsa-mir-6893, hsa-mir-7106, hsa-mir-7107, hsa-mir-7108, hsa-mir-7109, hsa-mir-7110, hsa-mir-7111, hsa-mir-7114, hsa-mir-7150, hsa-mir-7161, hsa-mir-744, hsa-mir-760,
hsa-mir-761, hsa-mir-762, hsa-mir-765, hsa-mir-769, hsa-mir-7844, hsa-mir-7851, hsa-mir-7854, hsa-mir-7856, hsa-mir-8064, hsa-mir-8072, hsa-mir-8073, hsa-mir-8077, hsa-mir-8086, hsa-mir-877, hsa-mir-921, hsa-mir-922, hsa-mir-924, hsa-mir-92b, hsa-mir-93, hsa-mir-937, hsa-mir-939, hsa-mir-940, hsa-mir-942, hsa-mir-943
